# St6galnac5

Organism: Mus musculus
Source: miEAA, miRTarBase mature

microRNAs (7):
mmu-miR-466f-3p, mmu-miR-669c-3p, mmu-miR-17-5p, mmu-miR-467f, mmu-miR-362-3p, mmu-miR-329-3p, mmu-miR-466q
